Organism: Homo sapiens
Source: Harmonizome dataset Roadmap Epigenomics Histone Modification Site Profiles
Set type: histone modification site profile
Association: gene-histone modification site profile associations by modification of histone near gene in cell or tissue
Measurement: histone DNA-binding by ChIP-seq

Genes (79):
- STPG4 (sperm-tail PG-rich repeat containing 4)
- CCDC17 (coiled-coil domain containing 17)
- SNORD97 (small nucleolar RNA, C/D box 97)
- PCDHGB1 (protocadherin gamma subfamily B, 1)
- SNORA11 (small nucleolar RNA, H/ACA box 11)
- PRH1 (proline rich protein HaeIII subfamily 1)
- SNORD63 (small nucleolar RNA, C/D box 63)
- MIR21 (microRNA 21)
- MIR24-1 (microRNA 24-1)
- SNORA72 (small nucleolar RNA, H/ACA box 72)
- FOXO3B (forkhead box O3B)
- SNORD4B (small nucleolar RNA, C/D box 4B)
- PIK3C2A (phosphatidylinositol-4-phosphate 3-kinase catalytic subunit type 2 alpha)
- SNORD88B (small nucleolar RNA, C/D box 88B)
- ANP32A-IT1 (ANP32A intronic transcript 1)
- KCNJ14 (potassium inwardly rectifying channel subfamily J member 14)
- FAM174C (family with sequence similarity 174 member C)
- RNF113B (ring finger protein 113B)
- MIR135A1 (microRNA 135a-1)
- SLED1 (proteoglycan 3, pro eosinophil major basic protein 2 pseudogene)
- SLC28A2 (solute carrier family 28 member 2)
- SNORD115-23 (small nucleolar RNA, C/D box 115-23)
- MIR4653 (microRNA 4653)
- PAQR6 (progestin and adipoQ receptor family member 6)
- TNFAIP8L2-SCNM1 (TNFAIP8L2-SCNM1 readthrough)
- PRR4 (proline rich 4)
- CDRT4 (CMT1A duplicated region transcript 4)
- MIR4296 (microRNA 4296)
- MIR637 (microRNA 637)
- LOC100506071
- LZTS1 (leucine zipper tumor suppressor 1)
- ZNF177 (zinc finger protein 177)
- MIR4285 (microRNA 4285)
- SNORD20 (small nucleolar RNA, C/D box 20)
- DQX1 (DEAQ-box RNA dependent ATPase 1)
- MYO1G (myosin IG)
- TIPE2 (TNF alpha induced protein 8 like 2)
- SCARNA7 (small Cajal body-specific RNA 7)
- SNORD35A (small nucleolar RNA, C/D box 35A)
- MIR4722 (microRNA 4722)
- NANOS3 (nanos C2HC-type zinc finger 3)
- MIR4458 (microRNA 4458)
- SNORA70G (small nucleolar RNA, H/ACA box 70G)
- PCDHGB8P (protocadherin gamma subfamily B, 8 pseudogene)
- KDM6B (lysine demethylase 6B)
- MGAT5 (alpha-1,6-mannosylglycoprotein 6-beta-N-acetylglucosaminyltransferase)
- LOC392196 (ubiquitin specific peptidase 17 like family member 2 pseudogene)
- SNORA10 (small nucleolar RNA, H/ACA box 10)
- ZSCAN16 (zinc finger and SCAN domain containing 16)
- MIR127 (microRNA 127)
- LINC00852 (long independently transcribed non-coding RNA 852)
- KCNJ18 (potassium inwardly rectifying channel subfamily J member 18)
- BIVM-ERCC5 (BIVM-ERCC5 readthrough)
- PCDHGC5 (protocadherin gamma subfamily C, 5)
- YY2 (YY2 transcription factor)
- BICDL3P (BICD family like 3, pseudogene)
- ABHD16B (abhydrolase domain containing 16B)
- MIR107 (microRNA 107)
- SNORD88A (small nucleolar RNA, C/D box 88A)
- POU5F2 (POU domain class 5, transcription factor 2)
- MIR3064 (microRNA 3064)
- MIR2467 (microRNA 2467)
- SNORD42A (small nucleolar RNA, C/D box 42A)
- SNORA23 (small nucleolar RNA, H/ACA box 23)
- MIR1185-1 (microRNA 1185-1)
- IGSF6 (immunoglobulin superfamily member 6)
- CAMK1 (calcium/calmodulin dependent protein kinase I)
- NOLC1 (nucleolar and coiled-body phosphoprotein 1)
- AGER (advanced glycosylation end-product specific receptor)
- GNB3 (G protein subunit beta 3)
- ST7-OT3 (ST7 overlapping transcript 3)
- SNORD66 (small nucleolar RNA, C/D box 66)
- FKSG29 (FKSG29)
- SNORA70B (small nucleolar RNA, H/ACA box 70B)
- MIR4467 (microRNA 4467)
- MIR298 (microRNA 298)
- MIRLET7D (microRNA let-7d)
- MIR2682 (microRNA 2682)
- DPY19L1P1 (DPY19L1 pseudogene 1)

Gene set: H3K36me3_Brain Germinal Matrix
